SMPX-related distal myopathy
Homo sapiens, Orphanet rare diseases and associated genes

Identifier: ORPHA:700163
Parent terms: is a X-linked distal myopathy

Associated genes (1):
- SMPX (small muscle protein X-linked): disease-causing germline mutation(s) (gain of function), PMID:33974137
